Relations of Homo sapiens BHLHA15 in MSigDB transcription factor motif sets, through Pathway Commons

BHLHA15 has its expression controlled by MAX; MAZ; MYC; NR3C1.